Organism: Schizosaccharomyces pombe
Source: PomBase single-locus phenotype annotations

Genes whose perturbation gives this phenotype (1):
- rdh54 (ATP-dependent DNA translocase Rdh54): rdh54-70%-deleted (other, Not assayed or wild type, microscopy) PMID:21084840

Further genes annotated to more specific terms (2):
bqt1 bqt2

Phenotype: abnormal spindle morphology during meiosis I
A physical cellular phenotype in which the size, shape, or structure of the spindle is abnormal during the first meiotic nuclear division.
Identifier: FYPO:0005652
Synonyms: abnormal spindle morphology during first meiotic nuclear division
Parent terms: is a abnormal spindle morphology
Child terms with annotated genes: monopolar spindle during meiosis I (2); spindle microtubules detached from spindle pole body during meiosis I (1)
